Pathway: Olmesartan Action Pathway
Species: Mus musculus
Database: SMPDB, Enrichment Map gene sets
Identifier: SMP0000163
Note: members projected from human orthologs

Genes (6):
- Ace (angiotensin I converting enzyme)
- Agt (angiotensinogen)
- Agtr1a (angiotensin II receptor, type 1a)
- Gnaq (guanine nucleotide binding protein, alpha q polypeptide)
- Gnb1 (guanine nucleotide binding protein (G protein), beta 1)
- Gng2 (guanine nucleotide binding protein (G protein), gamma 2)
